# negative regulation of luteinizing hormone secretion (GO:0033685)

Organism: Mus musculus
Source: miEAA, GO Annotations indirect mature

microRNAs (22):
- mmu-miR-1187
- mmu-miR-297b-3p
- mmu-miR-466a-3p
- mmu-miR-466a-5p
- mmu-miR-466d-3p
- mmu-miR-466d-5p
- mmu-miR-466e-3p
- mmu-miR-466e-5p
- mmu-miR-466h-5p
- mmu-miR-466i-5p
- mmu-miR-466j
- mmu-miR-466k
- mmu-miR-466l-5p
- mmu-miR-466m-5p
- mmu-miR-466n-3p
- mmu-miR-466n-5p
- mmu-miR-466p-5p
- mmu-miR-466q
- mmu-miR-467g
- mmu-miR-669f-3p
- mmu-miR-669m-3p
- mmu-miR-669m-5p
